# compartment pattern specification

Organism: Mus musculus
Source: Gene Ontology annotations
Aspect: biological process
Evidence codes: IMP mutant phenotype

The regionalization process in which embryonic segments are divided into compartments that will result in differences in cell differentiation.

Genes annotated directly (4):
- Dll1 (delta like canonical Notch ligand 1): acts upstream of or within, IMP PMID:12001066
- Notch1 (notch 1): acts upstream of or within, IMP PMID:12001066
- Lfng (LFNG O-fucosylpeptide 3-beta-N-acetylglucosaminyltransferase): acts upstream of or within, IMP PMID:12001066
- Dll3 (delta like canonical Notch ligand 3): acts upstream of or within, IMP PMID:12001066

Identifier: GO:0007386
Parent terms: is a anterior/posterior pattern specification
